Transcription factor: STAG1 (STAG1 cohesin complex component)
Species: Homo sapiens
Database: TransmiR v3, ChIP-seq

Level 1: binding at a predicted promoter (509):
hsa-let-7a-2, hsa-let-7c, hsa-let-7i, hsa-mir-1-1, hsa-mir-100, hsa-mir-101-1, hsa-mir-101-2, hsa-mir-10392, hsa-mir-10393, hsa-mir-10394, hsa-mir-10396a, hsa-mir-10396b, hsa-mir-10397, hsa-mir-10398, hsa-mir-10399, hsa-mir-10400, hsa-mir-10401, hsa-mir-10522, hsa-mir-10523, hsa-mir-10525, hsa-mir-10526, hsa-mir-10a, hsa-mir-11399, hsa-mir-11401, hsa-mir-1181,
hsa-mir-1184-1, hsa-mir-1184-2, hsa-mir-1184-3, hsa-mir-1199, hsa-mir-1205, hsa-mir-1206, hsa-mir-1207, hsa-mir-12113, hsa-mir-12114, hsa-mir-12115, hsa-mir-12119, hsa-mir-12122, hsa-mir-12124, hsa-mir-12125, hsa-mir-12126, hsa-mir-12127, hsa-mir-12128, hsa-mir-12130, hsa-mir-12132, hsa-mir-12133, hsa-mir-12135, hsa-mir-12136, hsa-mir-1224, hsa-mir-1225, hsa-mir-1228,
hsa-mir-1229, hsa-mir-122b, hsa-mir-1234, hsa-mir-1237, hsa-mir-1238, hsa-mir-124-3, hsa-mir-1244-1, hsa-mir-1245b, hsa-mir-1258, hsa-mir-125b-1, hsa-mir-125b-2, hsa-mir-126, hsa-mir-1260b, hsa-mir-1264, hsa-mir-1267, hsa-mir-1268a, hsa-mir-1271, hsa-mir-128-1, hsa-mir-1281, hsa-mir-1284, hsa-mir-1289-1, hsa-mir-1290, hsa-mir-1298, hsa-mir-1301, hsa-mir-1302-10,
hsa-mir-1302-2, hsa-mir-1302-3, hsa-mir-1302-5, hsa-mir-1302-9, hsa-mir-130a, hsa-mir-132, hsa-mir-133a-2, hsa-mir-137, hsa-mir-138-1, hsa-mir-139, hsa-mir-141, hsa-mir-1469, hsa-mir-1470, hsa-mir-150, hsa-mir-151b, hsa-mir-152, hsa-mir-1538, hsa-mir-181c, hsa-mir-181d, hsa-mir-185, hsa-mir-188, hsa-mir-190a, hsa-mir-1910, hsa-mir-1911, hsa-mir-1912,
hsa-mir-1913, hsa-mir-192, hsa-mir-194-2, hsa-mir-195, hsa-mir-196a-1, hsa-mir-196a-2, hsa-mir-197, hsa-mir-1976, hsa-mir-199a-1, hsa-mir-200c, hsa-mir-202, hsa-mir-204, hsa-mir-2116, hsa-mir-212, hsa-mir-218-1, hsa-mir-22, hsa-mir-2355, hsa-mir-23a, hsa-mir-24-2, hsa-mir-2681, hsa-mir-2682, hsa-mir-26b, hsa-mir-27a, hsa-mir-296, hsa-mir-298,
hsa-mir-3085, hsa-mir-3116-2, hsa-mir-3122, hsa-mir-3124, hsa-mir-3128, hsa-mir-3132, hsa-mir-3148, hsa-mir-3155a, hsa-mir-3155b, hsa-mir-3158-2, hsa-mir-3160-2, hsa-mir-3161, hsa-mir-3164, hsa-mir-3167, hsa-mir-3173, hsa-mir-3176, hsa-mir-3179-2, hsa-mir-3179-3, hsa-mir-3180-1, hsa-mir-3180-2, hsa-mir-3180-3, hsa-mir-3180-5, hsa-mir-3182, hsa-mir-3183, hsa-mir-3185,
hsa-mir-3188, hsa-mir-3190, hsa-mir-3191, hsa-mir-3194, hsa-mir-3195, hsa-mir-3196, hsa-mir-3197, hsa-mir-320b-1, hsa-mir-320b-2, hsa-mir-326, hsa-mir-330, hsa-mir-335, hsa-mir-339, hsa-mir-345, hsa-mir-34a, hsa-mir-3529, hsa-mir-3609, hsa-mir-3615, hsa-mir-362, hsa-mir-3648-1, hsa-mir-3648-2, hsa-mir-3649, hsa-mir-3650, hsa-mir-3657, hsa-mir-3660,
hsa-mir-3661, hsa-mir-3663, hsa-mir-3664, hsa-mir-3666, hsa-mir-3671, hsa-mir-3675, hsa-mir-3678, hsa-mir-3680-2, hsa-mir-3686, hsa-mir-3714, hsa-mir-371b, hsa-mir-375, hsa-mir-378d-1, hsa-mir-378h, hsa-mir-378i, hsa-mir-3908, hsa-mir-3913-1, hsa-mir-3913-2, hsa-mir-3915, hsa-mir-3919, hsa-mir-3921, hsa-mir-3925, hsa-mir-3927, hsa-mir-3940, hsa-mir-3943,
hsa-mir-3975, hsa-mir-422a, hsa-mir-4251, hsa-mir-4252, hsa-mir-4253, hsa-mir-4254, hsa-mir-4256, hsa-mir-4266, hsa-mir-4267, hsa-mir-4268, hsa-mir-4280, hsa-mir-4293, hsa-mir-4294, hsa-mir-4296, hsa-mir-4297, hsa-mir-4301, hsa-mir-4304, hsa-mir-4310, hsa-mir-4316, hsa-mir-4317, hsa-mir-4319, hsa-mir-4322, hsa-mir-4324, hsa-mir-4325, hsa-mir-4421,
hsa-mir-4425, hsa-mir-4434, hsa-mir-4436b-1, hsa-mir-4437, hsa-mir-4442, hsa-mir-4443, hsa-mir-4450, hsa-mir-4451, hsa-mir-4460, hsa-mir-4464, hsa-mir-4465, hsa-mir-4466, hsa-mir-4476, hsa-mir-4477a, hsa-mir-4477b, hsa-mir-4478, hsa-mir-448, hsa-mir-4481, hsa-mir-4483, hsa-mir-4486, hsa-mir-4488, hsa-mir-4492, hsa-mir-4495, hsa-mir-449a, hsa-mir-449b,
hsa-mir-449c, hsa-mir-4505, hsa-mir-4507, hsa-mir-4513, hsa-mir-4514, hsa-mir-4517, hsa-mir-4521, hsa-mir-4527, hsa-mir-4530, hsa-mir-4531, hsa-mir-4536-1, hsa-mir-4536-2, hsa-mir-4537, hsa-mir-4538, hsa-mir-4539, hsa-mir-4540, hsa-mir-4640, hsa-mir-4645, hsa-mir-4652, hsa-mir-4656, hsa-mir-4659b, hsa-mir-4660, hsa-mir-4665, hsa-mir-4667, hsa-mir-4671,
hsa-mir-4672, hsa-mir-4674, hsa-mir-4677, hsa-mir-4681, hsa-mir-4683, hsa-mir-4687, hsa-mir-4695, hsa-mir-4696, hsa-mir-4705, hsa-mir-4706, hsa-mir-4710, hsa-mir-4712, hsa-mir-4714, hsa-mir-4716, hsa-mir-4729, hsa-mir-4731, hsa-mir-4733, hsa-mir-4739, hsa-mir-4741, hsa-mir-4744, hsa-mir-4746, hsa-mir-4753, hsa-mir-4754, hsa-mir-4755, hsa-mir-4756,
hsa-mir-4757, hsa-mir-4758, hsa-mir-4761, hsa-mir-4764, hsa-mir-4767, hsa-mir-4771-2, hsa-mir-4783, hsa-mir-4787, hsa-mir-4793, hsa-mir-4794, hsa-mir-4796, hsa-mir-4797, hsa-mir-4802, hsa-mir-483, hsa-mir-492, hsa-mir-497, hsa-mir-4999, hsa-mir-5002, hsa-mir-5008, hsa-mir-5009, hsa-mir-500a, hsa-mir-500b, hsa-mir-501, hsa-mir-502, hsa-mir-504,
hsa-mir-5087, hsa-mir-5088, hsa-mir-5094, hsa-mir-511, hsa-mir-5186, hsa-mir-5188, hsa-mir-5196, hsa-mir-532, hsa-mir-548aa-2, hsa-mir-548ac, hsa-mir-548ah, hsa-mir-548ai, hsa-mir-548ak, hsa-mir-548an, hsa-mir-548aw, hsa-mir-548ax, hsa-mir-548ay, hsa-mir-548c, hsa-mir-548d-2, hsa-mir-548f-5, hsa-mir-548h-5, hsa-mir-548q, hsa-mir-548t, hsa-mir-548u, hsa-mir-548v,
hsa-mir-548x-2, hsa-mir-550a-1, hsa-mir-550a-2, hsa-mir-551a, hsa-mir-5571, hsa-mir-5582, hsa-mir-5586, hsa-mir-5587, hsa-mir-561, hsa-mir-563, hsa-mir-564, hsa-mir-568, hsa-mir-5680, hsa-mir-5689, hsa-mir-5691, hsa-mir-5692c-2, hsa-mir-5693, hsa-mir-5696, hsa-mir-5703, hsa-mir-5704, hsa-mir-5707, hsa-mir-5708, hsa-mir-575, hsa-mir-5787, hsa-mir-581,
hsa-mir-592, hsa-mir-598, hsa-mir-604, hsa-mir-6068, hsa-mir-6069, hsa-mir-6073, hsa-mir-6077, hsa-mir-6080, hsa-mir-6082, hsa-mir-6083, hsa-mir-6089-1, hsa-mir-6090, hsa-mir-611, hsa-mir-6129, hsa-mir-613, hsa-mir-6131, hsa-mir-6132, hsa-mir-615, hsa-mir-617, hsa-mir-618, hsa-mir-623, hsa-mir-636, hsa-mir-646, hsa-mir-6500, hsa-mir-6504,
hsa-mir-6505, hsa-mir-6506, hsa-mir-6508, hsa-mir-651, hsa-mir-6511a-1, hsa-mir-6511a-2, hsa-mir-6511a-4, hsa-mir-6511b-1, hsa-mir-6511b-2, hsa-mir-6529, hsa-mir-659, hsa-mir-660, hsa-mir-661, hsa-mir-671, hsa-mir-6716, hsa-mir-6724-1, hsa-mir-6724-2, hsa-mir-6724-3, hsa-mir-6724-4, hsa-mir-6730, hsa-mir-6731, hsa-mir-6737, hsa-mir-6740, hsa-mir-6742, hsa-mir-6749,
hsa-mir-675, hsa-mir-6750, hsa-mir-6752, hsa-mir-6756, hsa-mir-6757, hsa-mir-6759, hsa-mir-6764, hsa-mir-6765, hsa-mir-6770-1, hsa-mir-6770-2, hsa-mir-6770-3, hsa-mir-6771, hsa-mir-6773, hsa-mir-6774, hsa-mir-6779, hsa-mir-6782, hsa-mir-6784, hsa-mir-6788, hsa-mir-6791, hsa-mir-6797, hsa-mir-6798, hsa-mir-6799, hsa-mir-6805, hsa-mir-6810, hsa-mir-6813,
hsa-mir-6821, hsa-mir-6823, hsa-mir-6828, hsa-mir-6829, hsa-mir-6835, hsa-mir-6837, hsa-mir-6842, hsa-mir-6845, hsa-mir-6852, hsa-mir-6854, hsa-mir-6859-2, hsa-mir-6860, hsa-mir-6870, hsa-mir-6871, hsa-mir-6872, hsa-mir-6880, hsa-mir-6886, hsa-mir-6887, hsa-mir-6892, hsa-mir-7-3, hsa-mir-7151, hsa-mir-7153, hsa-mir-7155, hsa-mir-7156, hsa-mir-718,
hsa-mir-759, hsa-mir-760, hsa-mir-764, hsa-mir-769, hsa-mir-7705, hsa-mir-7845, hsa-mir-7852, hsa-mir-7854, hsa-mir-7855, hsa-mir-7973-2, hsa-mir-7977, hsa-mir-8052, hsa-mir-8058, hsa-mir-8063, hsa-mir-8065, hsa-mir-8067, hsa-mir-8070, hsa-mir-8072, hsa-mir-8075, hsa-mir-8076, hsa-mir-8078, hsa-mir-8089, hsa-mir-9-2, hsa-mir-9-3, hsa-mir-92b,
hsa-mir-937, hsa-mir-938, hsa-mir-942, hsa-mir-9898, hsa-mir-9899, hsa-mir-9900, hsa-mir-9903, hsa-mir-9986, hsa-mir-99a

Level 2: binding at a promoter supported by high-throughput data (442):
hsa-mir-6802, hsa-mir-4440, hsa-mir-4534, hsa-mir-621, hsa-mir-3163, hsa-mir-1289-2, hsa-mir-5682, hsa-mir-15b, hsa-mir-1825, hsa-mir-4504, hsa-mir-1249, hsa-mir-6832, hsa-mir-3130-2, hsa-mir-4320, hsa-mir-4474, hsa-mir-4308, hsa-mir-1243, hsa-mir-4774, hsa-mir-1288, hsa-mir-6794, hsa-mir-3929, hsa-mir-4698, hsa-mir-941-4, hsa-let-7f-2, hsa-mir-548a-3,
hsa-mir-585, hsa-mir-33b, hsa-mir-5187, hsa-mir-6807, hsa-mir-6864, hsa-mir-548o-2, hsa-mir-3179-1, hsa-mir-8077, hsa-mir-6787, hsa-mir-600, hsa-mir-4655, hsa-mir-586, hsa-mir-7844, hsa-mir-6748, hsa-mir-5006, hsa-mir-6812, hsa-mir-365b, hsa-mir-5584, hsa-mir-503, hsa-mir-1914, hsa-mir-940, hsa-mir-3133, hsa-mir-4263, hsa-mir-6881, hsa-mir-1278,
hsa-mir-1183, hsa-mir-3125, hsa-mir-1294, hsa-mir-4323, hsa-mir-7108, hsa-mir-553, hsa-mir-6879, hsa-mir-5581, hsa-mir-378d-2, hsa-mir-4664, hsa-mir-8082, hsa-mir-30b, hsa-mir-569, hsa-mir-3935, hsa-mir-8086, hsa-mir-1303, hsa-mir-3115, hsa-mir-6792, hsa-mir-640, hsa-mir-1180, hsa-mir-1273d, hsa-mir-620, hsa-mir-6865, hsa-mir-542, hsa-mir-4427,
hsa-mir-7157, hsa-mir-3688-2, hsa-mir-1204, hsa-mir-6840, hsa-mir-6859-3, hsa-mir-3134, hsa-mir-647, hsa-mir-6848, hsa-mir-625, hsa-mir-1286, hsa-mir-187, hsa-mir-7843, hsa-mir-4786, hsa-mir-455, hsa-mir-135b, hsa-mir-4259, hsa-mir-4444-1, hsa-mir-6079, hsa-mir-663b, hsa-mir-6781, hsa-mir-7152, hsa-mir-761, hsa-mir-566, hsa-mir-3153, hsa-mir-6753,
hsa-mir-3157, hsa-mir-4470, hsa-mir-3960, hsa-mir-30d, hsa-mir-6818, hsa-mir-4748, hsa-mir-147b, hsa-mir-3651, hsa-mir-27b, hsa-mir-550a-3, hsa-mir-939, hsa-mir-3659, hsa-mir-6855, hsa-mir-6775, hsa-mir-873, hsa-mir-4467, hsa-mir-3607, hsa-mir-1182, hsa-mir-4535, hsa-mir-7111, hsa-mir-7161, hsa-mir-6070, hsa-mir-548n, hsa-mir-6739, hsa-mir-193b,
hsa-mir-4684, hsa-mir-6824, hsa-mir-544b, hsa-mir-6843, hsa-mir-5706, hsa-mir-1255a, hsa-mir-3162, hsa-mir-5096, hsa-mir-3939, hsa-mir-6878, hsa-mir-5089, hsa-mir-4768, hsa-mir-4722, hsa-mir-1254-1, hsa-mir-556, hsa-mir-4651, hsa-mir-877, hsa-mir-4295, hsa-mir-5001, hsa-mir-4422, hsa-mir-562, hsa-mir-5699, hsa-mir-1305, hsa-mir-4654, hsa-mir-4721,
hsa-mir-638, hsa-mir-4515, hsa-mir-3135a, hsa-mir-214, hsa-mir-614, hsa-mir-6761, hsa-mir-98, hsa-mir-3936, hsa-mir-5192, hsa-mir-155, hsa-mir-3116-1, hsa-mir-1909, hsa-mir-4526, hsa-mir-6806, hsa-mir-6830, hsa-mir-6767, hsa-mir-6859-1, hsa-mir-3120, hsa-mir-4489, hsa-mir-6808, hsa-mir-4287, hsa-mir-491, hsa-mir-6735, hsa-mir-3179-4, hsa-mir-4646,
hsa-mir-1302-11, hsa-mir-941-5, hsa-mir-5003, hsa-mir-4799, hsa-mir-4657, hsa-mir-605, hsa-mir-876, hsa-mir-6793, hsa-mir-4528, hsa-mir-1248, hsa-mir-6758, hsa-mir-6844, hsa-mir-6825, hsa-mir-941-2, hsa-mir-4448, hsa-mir-3137, hsa-mir-107, hsa-mir-3170, hsa-mir-3679, hsa-mir-887, hsa-mir-874, hsa-mir-1227, hsa-mir-425, hsa-mir-548d-1, hsa-mir-1200,
hsa-mir-450a-1, hsa-mir-199a-2, hsa-mir-450a-2, hsa-mir-4637, hsa-mir-4785, hsa-mir-3684, hsa-mir-3146, hsa-mir-6809, hsa-mir-588, hsa-mir-3150a, hsa-mir-6803, hsa-mir-6817, hsa-mir-941-3, hsa-mir-5091, hsa-mir-2278, hsa-mir-7851, hsa-mir-6888, hsa-mir-3613, hsa-mir-628, hsa-mir-6822, hsa-mir-4480, hsa-mir-6512, hsa-mir-153-2, hsa-mir-648, hsa-mir-6800,
hsa-mir-3192, hsa-mir-186, hsa-mir-6745, hsa-mir-4648, hsa-mir-29c, hsa-mir-6831, hsa-mir-3922, hsa-mir-6816, hsa-mir-548k, hsa-mir-3692, hsa-mir-5190, hsa-mir-8057, hsa-mir-378g, hsa-mir-4500, hsa-mir-6885, hsa-mir-6826, hsa-mir-765, hsa-mir-548j, hsa-mir-191, hsa-mir-1252, hsa-mir-3200, hsa-mir-4738, hsa-mir-6884, hsa-mir-1233-1, hsa-mir-644a,
hsa-mir-424, hsa-mir-16-1, hsa-mir-4782, hsa-mir-4804, hsa-mir-23b, hsa-mir-601, hsa-mir-6882, hsa-mir-8066, hsa-mir-4647, hsa-mir-658, hsa-mir-580, hsa-let-7g, hsa-mir-6804, hsa-mir-595, hsa-mir-3662, hsa-mir-6869, hsa-mir-1236, hsa-mir-7150, hsa-mir-4663, hsa-mir-196b, hsa-mir-6819, hsa-mir-4673, hsa-mir-3140, hsa-mir-6789, hsa-mir-3126,
hsa-mir-4453, hsa-mir-95, hsa-mir-1285-1, hsa-mir-2277, hsa-mir-5194, hsa-mir-608, hsa-mir-3653, hsa-mir-7110, hsa-mir-576, hsa-mir-6509, hsa-mir-4639, hsa-mir-3616, hsa-mir-3677, hsa-mir-7974, hsa-mir-1262, hsa-mir-1908, hsa-mir-6790, hsa-mir-6783, hsa-mir-5090, hsa-mir-7109, hsa-mir-4473, hsa-mir-4688, hsa-mir-567, hsa-mir-4669, hsa-mir-4668,
hsa-mir-24-1, hsa-mir-4666b, hsa-mir-29b-2, hsa-mir-3160-1, hsa-mir-6513, hsa-mir-607, hsa-mir-2909, hsa-mir-1322, hsa-mir-619, hsa-mir-340, hsa-mir-1302-4, hsa-mir-4676, hsa-mir-3177, hsa-mir-4724, hsa-mir-4666a, hsa-mir-548b, hsa-mir-6861, hsa-mir-4424, hsa-mir-548bb, hsa-mir-5688, hsa-mir-16-2, hsa-mir-6827, hsa-mir-626, hsa-mir-921, hsa-mir-3655,
hsa-mir-3199-2, hsa-mir-6850, hsa-mir-7976, hsa-mir-6124, hsa-mir-1233-2, hsa-mir-1537, hsa-mir-583, hsa-mir-629, hsa-mir-2467, hsa-mir-597, hsa-mir-484, hsa-mir-4457, hsa-mir-4730, hsa-mir-499a, hsa-mir-4485, hsa-mir-103a-1, hsa-mir-589, hsa-mir-4315-2, hsa-mir-551b, hsa-mir-6889, hsa-mir-450b, hsa-mir-6849, hsa-mir-6125, hsa-mir-3973, hsa-mir-4713,
hsa-mir-3658, hsa-mir-148b, hsa-mir-32, hsa-mir-103a-2, hsa-mir-4749, hsa-mir-6084, hsa-mir-4720, hsa-mir-548f-1, hsa-mir-505, hsa-mir-3605, hsa-mir-6769a, hsa-mir-28, hsa-mir-4274, hsa-mir-4326, hsa-mir-1293, hsa-mir-6820, hsa-mir-4449, hsa-mir-630, hsa-mir-4257, hsa-mir-151a, hsa-mir-6734, hsa-mir-15a, hsa-mir-941-1, hsa-mir-5687, hsa-mir-6778,
hsa-mir-4315-1, hsa-mir-5585, hsa-mir-548e, hsa-mir-578, hsa-mir-5697, hsa-mir-591, hsa-mir-6786, hsa-mir-193a, hsa-mir-4777, hsa-mir-548aq, hsa-mir-4441, hsa-mir-3193, hsa-mir-365a, hsa-mir-6877, hsa-mir-1226, hsa-mir-4439, hsa-mir-8073, hsa-mir-6733, hsa-mir-4775, hsa-mir-7706, hsa-mir-3139, hsa-mir-6510, hsa-mir-4644, hsa-mir-548f-3, hsa-mir-2861,
hsa-mir-6777, hsa-mir-6514, hsa-mir-1247, hsa-mir-574, hsa-mir-3189, hsa-mir-6862-1, hsa-mir-6862-2, hsa-mir-6516, hsa-mir-4798, hsa-mir-943, hsa-mir-6814, hsa-mir-6081, hsa-mir-4482, hsa-mir-8064, hsa-mir-922, hsa-mir-3942, hsa-mir-2276, hsa-mir-4727, hsa-mir-4784, hsa-mir-4428, hsa-mir-1273c, hsa-mir-6746, hsa-mir-4499, hsa-mir-6856, hsa-mir-3127,
hsa-mir-4512, hsa-mir-6893, hsa-mir-1296, hsa-mir-6772, hsa-mir-3680-1, hsa-mir-4723, hsa-mir-6874, hsa-mir-4519, hsa-mir-590, hsa-mir-4725, hsa-mir-634, hsa-mir-218-2, hsa-mir-6838, hsa-mir-4447, hsa-mir-548ar, hsa-mir-6846, hsa-mir-1343
